Transcription factor: FOXP3 (forkhead box P3)
Species: Homo sapiens
Database: TFLink, small-scale evidence

Targets (15):
- TLR10 (toll like receptor 10): chromatin immunoprecipitation array, inferred by curator [HTRI, TRRUST]; PMID 22900683, 29087512, 20554955, 17641056
- IL10 (interleukin 10): chromatin immunoprecipitation array, inferred by curator [HTRI, TRRUST]; PMID 22900683, 24315995, 29087512, 20554955
- NOCT (nocturnin): chromatin immunoprecipitation assay, inferred by curator [GTRD, TRRUST]; PMID 21036387, 29087512, 27924024
- BRCA1 (BRCA1 DNA repair associated): chromatin immunoprecipitation assay, inferred by curator [GTRD, TRRUST]; PMID 29087512, 27924024, 23319807
- ERBB2 (erb-b2 receptor tyrosine kinase 2): chromatin immunoprecipitation assay, inferred by curator [GTRD, TRRUST]; PMID 29087512, 27924024, 17570480
- CCR4 (C-C motif chemokine receptor 4): chromatin immunoprecipitation array, inferred by curator [HTRI, TRRUST]; PMID 22900683, 21036387, 29087512, 20554955
- IL2 (interleukin 2): inferred by curator [IntAct_via_DoRothEA, TRRUST]; PMID 24234451, 25096571, 18324310, 23543754, 29087512, 23396208
- IFNG (interferon gamma): chromatin immunoprecipitation array, inferred by curator [HTRI, IntAct_via_DoRothEA]; PMID 23543754, 22900683, 20554955, 24234451
- IL2RA (interleukin 2 receptor subunit alpha): chromatin immunoprecipitation array, inferred by curator [HTRI, TRRUST]; PMID 22900683, 21036387, 29087512, 20554955
- CDKN1A (cyclin dependent kinase inhibitor 1A): inferred by curator [TRRUST]; PMID 29087512, 19276356
- CNOT6 (CCR4-NOT transcription complex subunit 6): chromatin immunoprecipitation array, chromatin immunoprecipitation assay, inferred by curator [GTRD, HTRI, TRRUST]; PMID 20554955, 27924024, 21036387, 29087512, 22900683
- USP21 (ubiquitin specific peptidase 21): chromatin immunoprecipitation array, inferred by curator [HTRI, TRRUST]; PMID 22900683, 23395819, 29087512, 20554955
- ZNF205 (zinc finger protein 205): inferred by curator [TRRUST]; PMID 29087512, 22306510
- USP25 (ubiquitin specific peptidase 25): chromatin immunoprecipitation array, chromatin immunoprecipitation assay, inferred by curator [GTRD, HTRI, TRRUST]; PMID 23395819, 20554955, 27924024, 29087512, 22900683
- SATB1 (SATB homeobox 1): chromatin immunoprecipitation array, chromatin immunoprecipitation assay, inferred by curator [GTRD, HTRI, TRRUST]; PMID 21743493, 20554955, 27924024, 29087512, 22900683
